Vascular inflammations
Homo sapiens, Enrichr library DisGeNET

Set type: genes associated with a disease
Resource: https://www.disgenet.org

Genes (141):
- ORAI1 (ORAI calcium release-activated calcium modulator 1)
- XCL1 (X-C motif chemokine ligand 1)
- CLCN3 (Cl-/H+ antiporter 3)
- DHCR24 (24-dehydrocholesterol reductase)
- S100A8 (S100 calcium binding protein A8)
- PTGS2 (prostaglandin-endoperoxide synthase 2)
- DAPK3 (death associated protein kinase 3)
- ACE (angiotensin I converting enzyme)
- CXCL16 (C-X-C motif chemokine ligand 16)
- HMOX1 (heme oxygenase 1)
- AGT (angiotensinogen)
- NR0B2 (nuclear receptor subfamily 0 group B member 2)
- CCR2 (C-C motif chemokine receptor 2)
- PPARG (peroxisome proliferator activated receptor gamma)
- LCN2 (lipocalin 2)
- KL (klotho)
- ELN (elastin)
- AHR (aryl hydrocarbon receptor)
- ABCC8 (ATP binding cassette subfamily C member 8)
- DUSP1 (dual specificity phosphatase 1)
- F11R (F11 receptor)
- TNFSF14 (TNF superfamily member 14)
- IL1A (interleukin 1 alpha)
- DOCK5 (dedicator of cytokinesis 5)
- THBD (thrombomodulin)
- TOR2A (torsin family 2 member A)
- KEAP1 (kelch like ECH associated protein 1)
- KAT2B (lysine acetyltransferase 2B)
- ANGPT1 (angiopoietin 1)
- CRP (C-reactive protein)
- RBP4 (retinol binding protein 4)
- CCL2 (C-C motif chemokine ligand 2)
- NF1 (neurofibromin 1)
- RBMS3 (RNA binding motif single stranded interacting protein 3)
- NHERF1 (NHERF family PDZ scaffold protein 1)
- SMARCA4 (SWI/SNF related BAF chromatin remodeling complex subunit ATPase 4)
- PIN1 (peptidylprolyl cis/trans isomerase, NIMA-interacting 1)
- ENG (endoglin)
- PECAM1 (platelet and endothelial cell adhesion molecule 1)
- ETS1 (ETS proto-oncogene 1, transcription factor)
- GJB1 (gap junction protein beta 1)
- AKT2 (AKT serine/threonine kinase 2)
- ZFP36 (ZFP36 zinc finger CCCH-type)
- SAG (S-antigen visual arrestin)
- ANGPT2 (angiopoietin 2)
- TSLP (thymic stromal lymphopoietin)
- TXN (thioredoxin)
- CCL19 (C-C motif chemokine ligand 19)
- SERP2 (stress associated endoplasmic reticulum protein family member 2)
- ABCC11 (ATP binding cassette subfamily C member 11)
- TSC22D3 (TSC22 domain family member 3)
- TLR4 (toll like receptor 4)
- IL10 (interleukin 10)
- NOD1 (nucleotide binding oligomerization domain containing 1)
- SLIT2 (slit guidance ligand 2)
- PRKAA2 (protein kinase AMP-activated catalytic subunit alpha 2)
- PPIG (peptidylprolyl isomerase G)
- S100A12 (S100 calcium binding protein A12)
- VEGFA (vascular endothelial growth factor A)
- SH2B3 (SH2B adaptor protein 3)
- SSRP1 (structure specific recognition protein 1)
- VASP (vasodilator stimulated phosphoprotein)
- MMP2 (matrix metallopeptidase 2)
- GABPA (GA binding protein transcription factor subunit alpha)
- ROBO1 (roundabout guidance receptor 1)
- TLR2 (toll like receptor 2)
- MIR21 (microRNA 21)
- IL19 (interleukin 19)
- S100A9 (S100 calcium binding protein A9)
- CCR3 (C-C motif chemokine receptor 3)
- ADAM17 (ADAM metallopeptidase domain 17)
- BMPER (BMP binding endothelial regulator)
- AKT1 (AKT serine/threonine kinase 1)
- NR4A1 (nuclear receptor subfamily 4 group A member 1)
- P2RY6 (pyrimidinergic receptor P2Y6)
- NR3C2 (nuclear receptor subfamily 3 group C member 2)
- KLF15 (KLF transcription factor 15)
- MIR126 (microRNA 126)
- CST3 (cystatin C)
- TBXA2R (thromboxane A2 receptor)
- ABCA1 (ATP binding cassette subfamily A member 1)
- PTK2 (protein tyrosine kinase 2)
- NOS3 (nitric oxide synthase 3)
- ADAM10 (ADAM metallopeptidase domain 10)
- PRKAB1 (protein kinase AMP-activated non-catalytic subunit beta 1)
- RETNLB (resistin like beta)
- NFKB1 (nuclear factor kappa B subunit 1)
- VCAM1 (vascular cell adhesion molecule 1)
- LDLR (low density lipoprotein receptor)
- PCNA (proliferating cell nuclear antigen)
- PLA2G7 (phospholipase A2 group VII)
- ELF3 (E74 like ETS transcription factor 3)
- SMPD1 (sphingomyelin phosphodiesterase 1)
- NOTCH1 (notch receptor 1)
- ZC3H12C (zinc finger CCCH-type containing 12C)
- BOP
- CCN2 (cellular communication network factor 2)
- ENTPD1 (ectonucleoside triphosphate diphosphohydrolase 1)
- S1PR1 (sphingosine-1-phosphate receptor 1)
- IL17A (interleukin 17A)
- ANGPTL2 (angiopoietin like 2)
- GZMB (granzyme B)
- MIR130B (microRNA 130b)
- VWF (von Willebrand factor)
- RGS1 (regulator of G protein signaling 1)
- MAP3K8 (mitogen-activated protein kinase kinase kinase 8)
- MAPK1 (mitogen-activated protein kinase 1)
- PTBP1 (polypyrimidine tract binding protein 1)
- VPS51 (VPS51 subunit of GARP complex)
- HMGB1 (high mobility group box 1)
- TNF (tumor necrosis factor)
- ANXA5 (annexin A5)
- BRINP3 (BMP/retinoic acid inducible neural specific 3)
- SGK1 (serum/glucocorticoid regulated kinase 1)
- PRKAA1 (protein kinase AMP-activated catalytic subunit alpha 1)
- EPHB2 (EPH receptor B2)
- APOE (apolipoprotein E)
- PNO1 (partner of NOB1 homolog)
- PRKCB (protein kinase C beta)
- TEK (TEK receptor tyrosine kinase)
- PGF (placental growth factor)
- RETN (resistin)
- CPB2 (carboxypeptidase B2)
- MMP9 (matrix metallopeptidase 9)
- STAT3 (signal transducer and activator of transcription 3)
- CYP11B2 (cytochrome P450 family 11 subfamily B member 2)
- DOCK2 (dedicator of cytokinesis 2)
- NFE2L2 (NFE2 like bZIP transcription factor 2)
- RARRES2 (retinoic acid receptor responder 2)
- F3 (coagulation factor III, tissue factor)
- KLF4 (KLF transcription factor 4)
- MMP14 (matrix metallopeptidase 14)
- TIMP3 (TIMP metallopeptidase inhibitor 3)
- PITX2 (paired like homeodomain 2)
- IL6 (interleukin 6)
- EPHX2 (epoxide hydrolase 2)
- SRRM2 (serine/arginine repetitive matrix 2)
- S1PR2 (sphingosine-1-phosphate receptor 2)
- TAC1 (tachykinin precursor 1)
- THBS4 (thrombospondin 4)
- LYZ (lysozyme)
